Organism: Sus scrofa
Source: Gene Ontology annotations
Aspect: cellular component
Evidence codes: IBA biological aspect of ancestor; IEA electronic annotation

Genes annotated directly (4):
- APOA1 (apolipoprotein A1): part of, IBA
- APOH (apolipoprotein H): part of, IEA
- APOB (apolipoprotein B): part of, IEA
- APOC2 (apolipoprotein C2): part of, IEA; IBA

Genes annotated directly: part of, IBA; IEA (4):
APOA4 APOA5 APOC3 APOE

GO term: chylomicron
A large lipoprotein particle (diameter 75-1200 nm) composed of a central core of triglycerides and cholesterol surrounded by a protein-phospholipid coating. The proteins include one molecule of apolipoprotein B-48 and may include a variety of apolipoproteins, including APOAs, APOCs and APOE. Chylomicrons are found in blood or lymph and carry lipids from the intestines into other body tissues.
Identifier: GO:0042627
Parent terms: is a plasma lipoprotein particle
Child terms with annotated genes: mature chylomicron (1); chylomicron remnant (1)
